Organism: Rattus norvegicus
Source: Rat Genome Database disease ontology annotations
Evidence codes: ISO sequence orthology

Genes annotated directly (1):
- Phkg2 (phosphorylase kinase catalytic subunit gamma 2): ISO from CTD; ISO from OMIM; ISO from ClinVar PMID:12930917

Disease: glycogen storage disease IXC
A glycogen storage disease IX characterized by autosomal recessive inheritance of hepatomegaly, hypotonia, growth retardation, and liver dysfunction with onset in childhood and improvement of symptoms with age that has material basis in homozygous and compound heterozygous mutation in the PHKG2 gene on chromosome 16p11.
Identifier: DOID:0111043
Synonyms: glycogenosis type 9C; glycogenosis type IXc; glycogen storage disease type 9C; glycogen storage disease type IXc; GSD9C; GSD IXC
Parent terms: is a glycogen storage disease IX; is a autosomal recessive disease
